# Nematosome

Organism: Homo sapiens
Source: Harmonizome dataset COMPARTMENTS Text-mining Protein Localization Evidence Scores 2025
Set type: cellular component
Association: protein-cellular component associations from automated text-mining of biomedical literature
Measurement: association by text-mining

Cytoplasmic, ball-like inclusion resembling a nucleolus and consisting of a convoluted network of electron-opaque strands embedded in a less dense matrix. It measures approximately 0.9 microns and lacks a limiting membrane. Its strands (diameter = 400-600 A) appear to be made of an entanglement of tightly packed filaments and particles approximately 25-50 A thick. Cytochemical studies suggest the presence of nonhistone proteins and some RNA. Usually only one such structure is present in a cell, and it appears to occur in most ganglion cells. Although they can be seen anywhere in the cell body, nematosomes are typically located in the perinuclear cytoplasm, where they are often associated with smooth-surfaced and coated vesicles. (Gene Ontology, GO_0097417)

Genes (77):
HMCN2, HMCN1, ODF2, PEMT, CCT3, AHI1, LGALS12, MASP1, ADGB, PRSS3, OXT, PRSS58, PCNT, MYD88, SORL1, DBH, SEMA5B, GLIPR2, AKR1B1, COL27A1, TMPRSS3, RBPJL, INTS11, GDPD1, HES3,
SFRP1, SLC44A1, RRBP1, CTHRC1, PLPPR3, TNFRSF10C, DMBT1, PRSS2, EEF1A2, S100B, TMEM37, CYGB, MMP24, SLC6A4, NPY, SHPK, NGB, COL8A1, ZNF160, SST, CGAS, TH, CBFB, EEF1A1, REV3L,
TAGLN3, LEMD3, FZD2, FBF1, ADCY8, KCNA3, DKK3, MAML2, MAML3, KLKB1, TNFRSF17, FRZB, GFM1, MAML1, BMP1, FOS, NCOR2, PKD1, ITGA3, WNT3, FAM110A, C1R, PMCH, MUC5B, NFKB1,
SORT1, ALPG

Link: http://amigo.geneontology.org/amigo/term/GO:0097417
